GO term: regulation of heart rate by chemical signal
Species: Homo sapiens
Database: Gene Ontology annotations
Description: The regulation of the rate of heart contraction mediated by chemical signaling, hormonal, autocrine or paracrine.
Identifier: GO:0003062
Synonyms: chemical cardiac chronotropy; chemical signal regulation of heart rate
Parent terms: is a regulation of heart rate
Child terms with annotated genes: regulation of heart rate by hormone (3); positive regulation of heart rate by epinephrine (1)
Aspect: biological process
Evidence codes: IEA electronic annotation; IMP mutant phenotype

Genes annotated directly (2):
- CARTPT (CART prepropeptide): involved in, IEA
- NOS1AP (nitric oxide synthase 1 adaptor protein): involved in, IMP PMID:19247217

Further genes annotated to more specific terms (4):
MIR133A1, KCNH2, TPM1, YWHAE
